# Concave bridge of nose

Organism: Homo sapiens
Source: Enrichr library DisGeNET
Set type: genes associated with a disease
Resource: https://www.disgenet.org

Genes (274):
ERF, MECP2, DOCK6, RAD21, CANT1, SEMA3E, HDAC8, FH, HECW2, CRIPT, RMRP, AGL, TBCE, DYNC2LI1, DNMT3B, PEX3, TRIP11, FLNA, EEF1A2, MGP, PCLO, FOXL2, PEX19, PAX1, COL11A1,
TRPV4, ZBTB18, AGA, GNPAT, GPC3, NSUN2, PIGT, TP63, TSHB, RSPRY1, IQSEC2, CD96, SKI, B3GAT3, FLII, ATRX, PEX5, CRLF1, PAX3, SLC6A9, MYMK, POGZ, LINS1, PDE4D, SH3PXD2B,
CBL, LARP7, IFT52, SETBP1, BRAF, ETFB, GNPTAB, DDR2, PEPD, SMARCE1, SMARCB1, TALDO1, POR, AKT3, MARS2, USP9X, EXTL3, SON, LRP2, ETFA, SIN3A, SUMF1, GNAS, SOX5, KCNE5,
RUNX2, NAA10, NXN, CCBE1, DYNC2I2, CDCA7, PEX6, NIPBL, RAI1, MUSK, AHDC1, CUL7, SOX9, BUB1B, INSR, KCTD1, FZD2, ETFDH, PREPL, PEX26, EDAR, MED13L, PMM2, RAB3GAP1, PRDM16,
ELN, DVL1, KIAA0586, PIK3CA, GABRD, SMC1A, POU1F1, GNS, SHOX, RPS23, ANKH, TWIST1, ALG3, TOE1, NPR2, MAP2K2, SHROOM4, IDUA, FAM20C, ANTXR1, TFAP2A, KIF11, SP7, MEGF8, KCNAB2,
PEX16, ARSB, DPH1, ZBTB24, LIG4, PEX2, NBN, EYA1, EIF2AK3, DIS3L2, WASHC5, ROR2, DYNC2I1, SMG9, HSD17B4, DEAF1, PIGN, ADAMTS10, GPC6, FREM2, PEX1, FOXG1, PIGY, SPECC1L, ALDH6A1,
CAMKMT, HRAS, LONP1, DYNC2H1, PIGA, SEPTIN9, ARID1A, PRKD1, NAGA, GPX4, IARS2, FGFR2, PPM1B, SNAP29, RPS6KA3, ADGRG6, MAP2K1, EDA, CCND2, HBB, ACOX1, GPC4, NF1, UBE2A, MTOR,
FGFR3, CUL4B, ALX4, PTH1R, PTEN, FBN1, FGFR1, RAB3GAP2, RAPSN, CACNA1C, PEX7, SOST, WNT5A, CDKN1C, TGIF1, DHCR24, XYLT1, GLI2, COL11A2, CHD7, MEF2C, DPM1, SMC3, PEX11B, PIGL,
STX16, RAB23, SOS1, DHCR7, ADAMTS3, RAF1, GRIP1, PLOD1, MED12, ABCC9, ADAMTS2, BMPER, JAG1, SMARCA4, AKT1, PAM16, DVL3, FAT4, IFT80, WDR35, HDAC4, EDARADD, SLC26A2, PEX13, GLUL,
GBA1, RERE, CDH11, NFIX, MLXIPL, CHST3, ARID1B, KCNH1, TRIM37, KIF22, ACSL4, ARID2, SLC3A1, PRKAR1A, KRAS, COL2A1, GJA1, ARSL, SETD5, PEX10, DOK7, KMT2A, MAP3K7, SMARCAL1, MAF,
FRAS1, LBR, TMEM216, TWIST2, MYOD1, SMOC1, SRD5A3, PEX14, UQCC2, HYAL1, PRMT7, WAC, GLIS3, CCDC22, HELLS, EZH2, SCARF2, INPPL1, AMMECR1, SOX11, PIK3R2, TFAP2B, FLNB, PEX12
